SLMAP (Homo sapiens): relations recorded in curated interaction databases

SLMAP interacts with ACOX2 (IntAct/BioGRID) [PMID 28514442]; AMOT (BioGRID) [PMID 34079125]; APEX1 (BioGRID) [PMID 28986522]; ATP2A1 (BioGRID) [PMID 34079125]; ATXN2L (BioGRID) [PMID 35271311]; BCAP31 (BioGRID) [PMID 34079125]; BTNL9 (BioGRID) [PMID 33961781]; C1orf210 (BioGRID) [PMID 33961781]; CAMK2B (IntAct/BioGRID) [PMID 32707033]; CAMK2G (IntAct/BioGRID) [PMID 32707033]; CATSPER4 (IntAct/BioGRID) [PMID 26186194, 28514442]; CCDC89 (IntAct/BioGRID) [PMID 28514442, 33961781]; CCSER2 (IntAct/BioGRID) [PMID 24255178]; CDK5RAP2 (IntAct) [PMID 35709258]; CDS2 (BioGRID) [PMID 35271311]; CENPJ (IntAct/BioGRID) [PMID 24255178]; CEP131 (IntAct/BioGRID) [PMID 24255178]; CEP170B (IntAct/BioGRID) [PMID 24255178]; CEP192 (IntAct/BioGRID) [PMID 24255178]; CFTR (IntAct) [PMID 36012204]; CNTROB (IntAct/BioGRID) [PMID 24255178]; COPB2 (BioGRID) [PMID 35271311]; COPE (BioGRID) [PMID 35271311]; CRNN (IntAct/BioGRID) [PMID 28514442, 33961781]; CSNK2A1 (BioGRID) [PMID 35271311].
SLMAP interacts with DNAJC1 (BioGRID) [PMID 33957083]; DNAJC25 (BioGRID) [PMID 33957083]; DVL2 (BioGRID) [PMID 36398662]; DYNLL1 (BioGRID) [PMID 35271311]; DYNLL2 (BioGRID) [PMID 35271311]; ECHS1 (IntAct/BioGRID) [PMID 30021884]; EIF4EBP1 (IntAct/BioGRID) [PMID 24255178]; EMD (BioGRID) [PMID 34079125]; EVA1B (BioGRID) [PMID 33961781]; F2RL1 (IntAct/BioGRID) [PMID 26186194, 28514442, 33961781]; FAM83B (IntAct/BioGRID) [PMID 24255178]; FAXC (BioGRID) [PMID 33961781]; FGFR1OP2 (IntAct/BioGRID) [PMID 24255178, 24366813, 26496610, 33961781]; FRYL (IntAct/BioGRID) [PMID 24255178]; GFOD1 (IntAct/BioGRID) [PMID 24255178]; GOLGA8G (BioGRID) [PMID 33961781]; HDAC6 (IntAct/BioGRID) [PMID 24255178]; HSD3B7 (BioGRID) [PMID 34079125]; HULC (BioGRID) [PMID 32572027]; IRF3 (IntAct/BioGRID) [PMID 25609649]; ISCA2 (BioGRID) [PMID 33961781]; KBTBD4 (BioGRID) [PMID 33417871]; KCNA10 (IntAct/BioGRID) [PMID 28514442, 33961781]; KXD1 (BioGRID) [PMID 33961781]; LIN9 (IntAct/BioGRID) [PMID 28514442, 33961781].
SLMAP interacts with LNPK (BioGRID) [PMID 34079125]; LYPD3 (IntAct/BioGRID) [PMID 26186194, 28514442, 33961781]; MAP4K4 (BioGRID) [PMID 32640226]; MOB4 (IntAct/BioGRID) [PMID 18782753, 19156129, 24255178, 24366813, 37536630]; NHSL2 (IntAct/BioGRID) [PMID 28514442, 33961781]; NHSL3 (IntAct/BioGRID) [PMID 24255178, 33961781]; OFD1 (IntAct/BioGRID) [PMID 24255178]; OPTN (IntAct/BioGRID) [PMID 23414517]; PDCD10 (IntAct/BioGRID) [PMID 18782753, 24366813, 28514442, 33961781]; PER2 (BioGRID) [PMID 33961781]; PFDN2 (BioGRID) [PMID 26344197]; PFDN4 (BioGRID) [PMID 26344197]; PFDN6 (BioGRID) [PMID 26344197]; PFN1 (BioGRID) [PMID 34079125]; PIP (BioGRID) [PMID 33961781]; PLEKHA4 (BioGRID) [PMID 31091453]; PLP1 (IntAct/BioGRID) [PMID 28514442]; PPP2CA (IntAct/BioGRID) [PMID 18782753, 19156129, 26496610, 28330616, 35271311]; PPP2CB (IntAct/BioGRID) [PMID 19156129, 26186194, 26496610, 28514442, 33961781]; PPP2R1A (IntAct/BioGRID) [PMID 18782753, 19156129, 28330616, 33961781]; PPP2R1B (IntAct/BioGRID) [PMID 24366813]; PRDM14 (IntAct/BioGRID) [PMID 28514442, 33961781]; PRPF19 (IntAct/BioGRID) [PMID 28514442, 33961781]; PRPH2 (BioGRID) [PMID 33961781]; PSMA5 (BioGRID) [PMID 34831298].
SLMAP interacts with PSMC3 (IntAct/BioGRID) [PMID 26186194, 28514442]; PTPN1 (BioGRID) [PMID 32877691]; RAB5A (BioGRID) [PMID 34079125]; RAB9A (BioGRID) [PMID 34079125]; RABEP1 (IntAct/BioGRID) [PMID 24255178, 24366813, 33961781]; RABEP2 (BioGRID) [PMID 33961781]; RABGEF1 (IntAct/BioGRID) [PMID 24255178, 24366813, 28514442, 33961781]; RALGAPA1 (IntAct/BioGRID) [PMID 24255178]; RALGAPB (IntAct/BioGRID) [PMID 24255178]; RASSF3 (IntAct/BioGRID) [PMID 24366813]; RDX (BioGRID) [PMID 34079125]; RHOA (BioGRID) [PMID 31871319]; RMDN3 (BioGRID) [PMID 32877691]; RTN4 (BioGRID) [PMID 35271311]; SCN4A (BioGRID) [PMID 33961781]; SEC61B (BioGRID) [PMID 34079125]; SEC62 (BioGRID) [PMID 34079125]; SIKE1 (IntAct/BioGRID) [PMID 18782753, 24255178, 24366813, 26496610, 33961781]; SMIM5 (BioGRID) [PMID 33961781]; SSR1 (BioGRID) [PMID 34079125]; STIM1 (BioGRID) [PMID 34079125]; STK24 (IntAct/BioGRID) [PMID 17353931, 18782753, 23455922, 24366813, 32707033, 35271311]; STK25 (IntAct/BioGRID) [PMID 18782753, 23455922, 32707033, 35271311]; STK26 (IntAct/BioGRID) [PMID 18782753, 23455922, 24366813, 32707033, 35271311]; STK3 (IntAct/BioGRID) [PMID 24255178, 25416956, 32707033, 33571521].
SLMAP interacts with STK4 (IntAct/BioGRID) [PMID 23386615, 24255178, 24366813, 35271311]; STRIP1 (IntAct/BioGRID) [PMID 18782753, 24255178, 24366813, 26344197, 33961781]; STRIP2 (IntAct/BioGRID) [PMID 24366813, 33961781]; STRN (IntAct/BioGRID) [PMID 18782753, 24255178, 24366813, 26344197, 26496610, 33961781]; STRN3 (IntAct/BioGRID) [PMID 18782753, 24255178, 24366813, 26496610, 33961781, 35271311]; STRN4 (IntAct/BioGRID) [PMID 24255178, 24366813, 26344197]; STX3 (IntAct/BioGRID) [PMID 26186194, 28514442, 33961781]; STX4 (BioGRID) [PMID 34079125]; SYNC (IntAct/BioGRID) [PMID 28514442, 33961781]; SYNE3 (BioGRID) [PMID 34079125]; SYVN1 (BioGRID) [PMID 32614325]; TAB1 (IntAct/BioGRID) [PMID 24255178]; TACR1 (IntAct/BioGRID) [PMID 28514442, 33961781]; TCTN2 (IntAct/BioGRID) [PMID 28514442, 33961781]; TNFRSF1A (IntAct/BioGRID) [PMID 28514442, 33961781]; TNIK (BioGRID) [PMID 32640226]; TRIM67 (BioGRID) [PMID 36215168]; VAC14 (IntAct/BioGRID) [PMID 28514442]; VPS33B (BioGRID) [PMID 29778605]; ZNF550 (IntAct/BioGRID) [PMID 28514442, 33961781]; ZRANB1 (IntAct/BioGRID) [PMID 19615732, 23277359, 33853758].